Organism: Xenopus tropicalis
Source: Alliance of Genome Resources disease annotations
Evidence codes: IEA electronic annotation

Associated genes (1):
- dguok (deoxyguanosine kinase): implicated via orthology, IEA based on DGUOK (Hsa)

Disease: autosomal recessive progressive external ophthalmoplegia with mitochondrial DNA deletions 4
A chronic progressive external ophthalmoplegia characterized by adult onset of eye muscle weakness and proximal limb muscle weakness that has material basis in homozygous or compound heterozygous mutation in the DGUOK gene on chromosome 2p13.1.
Identifier: DOID:0111516
Synonyms: adult-onset multiple mitochondrial DNA deletion syndrome due to DGUOK deficiency; adult-onset multiple mtDNA deletion syndrome due to DGUOK deficiency; PEOB4; progressive external ophthalmoplegia, autosomal recessive 4
Parent terms: is a Progressive External Ophthalmoplegia with Mitochondrial DNA Deletions, Autosomal Recessive
